Gene set: Potassium Aggravated Myotonia
Species: Homo sapiens
Database: Harmonizome dataset DisGeNET Gene-Disease Associations
Link: https://www.disgenet.org/browser/0/1/0/C2931826
Set type: disease
Association: gene-disease associations curated from genetic association studies
Measurement: genetic association by data aggregation from genome-wide association and other genetic association studies

Genes (25):
- ASS1 (argininosuccinate synthase 1)
- CASZ1 (castor zinc finger 1)
- CCR10 (C-C motif chemokine receptor 10)
- CLCN1 (chloride voltage-gated channel 1)
- CRTAM (cytotoxic and regulatory T cell molecule)
- CTNNB1 (catenin beta 1)
- CXCR4 (C-X-C motif chemokine receptor 4)
- CYP51A1 (cytochrome P450 family 51 subfamily A member 1)
- EBI3 (Epstein-Barr virus induced 3)
- FGF23 (fibroblast growth factor 23)
- GAL3ST1 (galactose-3-O-sulfotransferase 1)
- GRM5 (glutamate metabotropic receptor 5)
- IFNG (interferon gamma)
- IL18R1 (interleukin 18 receptor 1)
- IRF1 (interferon regulatory factor 1)
- KIT (KIT proto-oncogene, receptor tyrosine kinase)
- PAM (peptidylglycine alpha-amidating monooxygenase)
- PDP1 (pyruvate dehydrogenase phosphatase catalytic subunit 1)
- PIK3CA (phosphatidylinositol-4,5-bisphosphate 3-kinase catalytic subunit alpha)
- PIK3CB (phosphatidylinositol-4,5-bisphosphate 3-kinase catalytic subunit beta)
- PIK3CD (phosphatidylinositol-4,5-bisphosphate 3-kinase catalytic subunit delta)
- PIK3CG (phosphatidylinositol-4,5-bisphosphate 3-kinase catalytic subunit gamma)
- SCN4A (sodium voltage-gated channel alpha subunit 4)
- SLC34A2 (solute carrier family 34 member 2)
- SLC35A1 (solute carrier family 35 member A1)
